Organism: Homo sapiens
Source: miEAA, NPInter precursor

microRNAs (5):
hsa-mir-194-2, hsa-mir-196a-2, hsa-mir-411, hsa-mir-448, hsa-mir-98

microRNA set: AC074117.10
